microRNA set: positive regulation of cytochrome-c oxidase activity (GO:1904960)
Species: Mus musculus
Database: miEAA, GO Annotations indirect mature

microRNAs (17):
mmu-miR-15a-5p mmu-miR-185-5p mmu-miR-1b-5p mmu-miR-9-5p mmu-miR-466p-3p mmu-miR-340-5p mmu-miR-3473a mmu-miR-466f-3p mmu-miR-466b-3p mmu-miR-466m-3p mmu-miR-466c-3p mmu-miR-758-3p mmu-miR-882 mmu-miR-466o-3p mmu-miR-741-3p mmu-miR-124-3p mmu-miR-181a-5p
